Organism: Homo sapiens
Source: ChEA3, ARCHS4 co-expression library
Content: the 300 genes whose expression follows the factor's most closely across public RNA-seq samples

Co-expressed genes (300):
LDHBP3, RPAP2, TIGD1, INTU, ZBTB37, WDPCP, ORC4, FRK, FSIP2, MPV17L, MIPOL1, ZNF793, SFT2D2, N4BP2L2, ZNF445, KIAA1328, PCDHA4, ZBTB8B, MCF2L2, CCDC122, CYSLTR1, SMG1, TMEM212, ZNF587, ODF2L,
CFAP69, FAM228B, HELB, ZNF891, CLN5, KPNA5, ZNF37BP, ZNF37A, AGO3, RPS6KA5, SULT1B1, ZNF264, ZDHHC14, SHPRH, ATP9B, ADAMTSL3, KCNB1, FAM221A, WTIP, ZNF506, ASTN2, ADAM32, ZNF382, BLOC1S6, ASB3,
VPS13B, NEDD4, TMEM182, OLA1P3, CCDC144A, ZNF431, ZNF483, SLC35E3, HTN1, LHFPL5, ACOT11, RAB1B, ZNF562, REV3L, ZNF519, CCDC125, MAGI2, ZNF280D, TCEANC2, SHISA9, ZNF774, RHOC, ZNF8, DDHD1, ZNF780A,
ANKRD36, MBD5, KCNV1, AP4S1, OPHN1, B4GALNT2, POLR2J3, SMG1P1, ACBD7, ZNF713, GK5, UNC80, MORC4, MDM4, UBN2, CA5A, TMED9, ZNF850, CFAP54, RPL8, SPATA6L, ZNF814, ZFP14, PUS7L, FGF13,
ADRM1, TNRC6B, SZRD1, ASPA, BLTP1, SDF4, ABCA9, CSPG4P12, RAB5C, ZNF556, ZBTB25, ZNF880, HERC2P8, HERC2P5, BRWD1, MYLK3, EIF5A, KANSL1, NXNL2, GTF2IRD2, CFL1, TSLIG3C, GABPB2, BAZ2B, WDR1,
TEX9, NPFFR1, LRIG2, LMAN2, GPR137C, TCF23, TRAF7, SNRPB, CNKSR3, KIR3DX1, EYS, BIRC6, ABCC9, PKD1L2, RNFT2, NUCB1, ARF1, LYRM7, FBXL20, TMEM45A, ZNF785, TMC2, LRRC59, VPS13C, KANSL1L,
TMEM192, MACF1, TCAF2, MGAT4C, ZDHHC21, MRPL12, ZBTB8A, ZNF471, CAPZB, ARL17A, ZSCAN30, ZNF829, BMS1P1, ZNF621, TRMT9B, GNB2, BSG, POU5F2, PFN1, CLASP2, PPIP5K2, NKTR, AP2S1, TPD52L2, PPP1R14B,
TRIM73, ZNF674, AKAP9, PPP4C, TBC1D32, SRD5A1, FAM227A, CSMD3, PHC3, ARID1B, FBXO15, SCAI, PCDHGA6, DMAC2L, AP2M1, ATM, HCAR1, RALY, SLC25A16, SLFN12L, NBEA, PRELID1, RILPL1, CA5B, SEC61A1,
NELFB, TLCD2, SMG1P3, GADL1, XKR4, NF1, RPL29, PIAS2, APH1A, EFCAB6, ZNF91, ZNF383, LINC02210, TOR1AIP2, MGA, NMNAT1, ZDHHC15, BCAS4, TBC1D8B, LRRC57, PCBP1, GPATCH2L, NACC1, ZNF70, P4HB,
RUFY2, NECTIN2, ZNF605, POLN, NME2, HERC1, CORO1B, RGPD5, CAPN1, USP33, ZNF529, GALR1, SUGT1, SCAND2P, ZNF665, CNTNAP3B, HLA-DQA1, AKR1B15, HDGF, TRIM72, XKR9, EFHC1, FOXL2NB, NTRK3, TUT4,
SYNE2, YKT6, MAPKAPK5, GLB1L3, PIK3C3, AAK1, TKT, BMPR1A, C5AR2, CLIC1, HNRNPA1P54, CFAP92, XRCC2, ZNF626, KMT2C, OPRD1, NUGGC, SZT2, DNAJC10, RER1, ZBTB20, SLC25A6, EIF4H, LDHAL6CP, ARHGDIA,
MYDGF, GET3, SUZ12P1, GSTO2, MDH2, ZNF518A, CHMP4B, USP8, GANAB, CFLAR, MYT1L, GRINA, CCDC169, ANKRD36BP2, SLC16A7, DPY19L3, NFAT5, PTCHD1, AVIL, CDKL5, CAPNS1, SLC9A4, SLC27A5, SLC39A1, DGKH

Transcription factor: ZNF780B (zinc finger protein 780B)
